Organism: Homo sapiens
Source: miEAA, miRPathDB GO Biological process mature

microRNAs (173):
hsa-let-7a-5p, hsa-let-7b-5p, hsa-let-7c-3p, hsa-let-7c-5p, hsa-let-7e-5p, hsa-miR-1-3p, hsa-miR-100-5p, hsa-miR-101-3p, hsa-miR-103a-3p, hsa-miR-106a-5p, hsa-miR-106b-5p, hsa-miR-107, hsa-miR-10b-5p, hsa-miR-124-3p, hsa-miR-1246, hsa-miR-125a-5p, hsa-miR-125b-5p, hsa-miR-126-3p, hsa-miR-128-3p, hsa-miR-1296-5p, hsa-miR-130a-3p, hsa-miR-130b-3p, hsa-miR-133a-5p, hsa-miR-133b, hsa-miR-138-5p,
hsa-miR-141-3p, hsa-miR-145-5p, hsa-miR-146a-5p, hsa-miR-148a-3p, hsa-miR-149-5p, hsa-miR-152-3p, hsa-miR-155-5p, hsa-miR-15a-5p, hsa-miR-15b-5p, hsa-miR-16-1-3p, hsa-miR-16-5p, hsa-miR-17-5p, hsa-miR-181a-5p, hsa-miR-181b-5p, hsa-miR-181c-5p, hsa-miR-181d-5p, hsa-miR-182-5p, hsa-miR-183-5p, hsa-miR-184, hsa-miR-186-5p, hsa-miR-187-3p, hsa-miR-18a-3p, hsa-miR-18a-5p, hsa-miR-191-5p, hsa-miR-192-5p,
hsa-miR-193b-3p, hsa-miR-195-5p, hsa-miR-196a-5p, hsa-miR-196b-5p, hsa-miR-199a-3p, hsa-miR-199a-5p, hsa-miR-19a-3p, hsa-miR-19b-3p, hsa-miR-200a-3p, hsa-miR-200b-3p, hsa-miR-200c-3p, hsa-miR-202-3p, hsa-miR-203a-3p, hsa-miR-205-5p, hsa-miR-20a-5p, hsa-miR-20b-5p, hsa-miR-21-3p, hsa-miR-21-5p, hsa-miR-212-3p, hsa-miR-215-5p, hsa-miR-218-5p, hsa-miR-22-3p, hsa-miR-221-3p, hsa-miR-222-3p, hsa-miR-223-3p,
hsa-miR-24-3p, hsa-miR-25-3p, hsa-miR-26a-5p, hsa-miR-26b-5p, hsa-miR-27a-3p, hsa-miR-27b-3p, hsa-miR-29a-3p, hsa-miR-29b-3p, hsa-miR-29c-3p, hsa-miR-301a-3p, hsa-miR-301b-3p, hsa-miR-30a-5p, hsa-miR-30b-5p, hsa-miR-30c-5p, hsa-miR-30e-5p, hsa-miR-3173-3p, hsa-miR-323a-3p, hsa-miR-324-3p, hsa-miR-324-5p, hsa-miR-331-3p, hsa-miR-340-5p, hsa-miR-34a-5p, hsa-miR-34b-5p, hsa-miR-34c-5p, hsa-miR-3617-5p,
hsa-miR-3666, hsa-miR-376c-3p, hsa-miR-378a-3p, hsa-miR-421, hsa-miR-422a, hsa-miR-423-3p, hsa-miR-424-5p, hsa-miR-4278, hsa-miR-429, hsa-miR-4295, hsa-miR-4428, hsa-miR-449a, hsa-miR-451a, hsa-miR-454-3p, hsa-miR-4723-5p, hsa-miR-4761-3p, hsa-miR-484, hsa-miR-487b-3p, hsa-miR-494-3p, hsa-miR-495-3p, hsa-miR-497-5p, hsa-miR-5003-5p, hsa-miR-503-5p, hsa-miR-519a-3p, hsa-miR-519b-3p,
hsa-miR-519c-3p, hsa-miR-519d-3p, hsa-miR-520d-5p, hsa-miR-524-5p, hsa-miR-548a-5p, hsa-miR-548ab, hsa-miR-548ad-5p, hsa-miR-548ae-5p, hsa-miR-548ak, hsa-miR-548am-5p, hsa-miR-548ap-5p, hsa-miR-548aq-5p, hsa-miR-548ar-5p, hsa-miR-548as-5p, hsa-miR-548at-5p, hsa-miR-548au-5p, hsa-miR-548ay-5p, hsa-miR-548b-5p, hsa-miR-548bb-5p, hsa-miR-548c-5p, hsa-miR-548d-5p, hsa-miR-548h-5p, hsa-miR-548i, hsa-miR-548j-5p, hsa-miR-548o-5p,
hsa-miR-548w, hsa-miR-548y, hsa-miR-559, hsa-miR-574-3p, hsa-miR-6074, hsa-miR-615-3p, hsa-miR-625-3p, hsa-miR-641, hsa-miR-6789-5p, hsa-miR-6826-5p, hsa-miR-6838-5p, hsa-miR-744-5p, hsa-miR-7849-3p, hsa-miR-885-5p, hsa-miR-891b, hsa-miR-9-5p, hsa-miR-92a-1-5p, hsa-miR-92a-3p, hsa-miR-92b-3p, hsa-miR-93-3p, hsa-miR-93-5p, hsa-miR-96-5p, hsa-miR-99a-5p

microRNA set: cell cycle
